Organism: Homo sapiens
Source: DisGeNET, all sources
Class: Finding

Score 0.1 to 0.3 (13):
CLCN5, COL2A1, COL9A3, COMP, CYP19A1, CYP27B1, ESR1, GPX4, PTH1R, VDR, DDRGK1, CYP2R1, SLC34A3

Disease: Delayed epiphyseal ossification
UMLS: C1865200
